Organism: Mus musculus
Source: Enrichr library MGI Mammalian Phenotype 2017
Set type: genes associated with a phenotype

Genes (60):
- Gpx8 (glutathione peroxidase 8 (putative))
- Ass1 (argininosuccinate synthetase 1)
- Abhd5 (abhydrolase domain containing 5)
- Cldn1 (claudin 1)
- Krt1 (keratin 1)
- Fst (follistatin)
- Col17a1 (collagen, type XVII, alpha 1)
- Cdsn (corneodesmosin)
- Hr (Hr, lysine demethylase and nuclear receptor corepressor)
- Krt36 (keratin 36)
- Twist2 (twist basic helix-loop-helix transcription factor 2)
- Keap1 (kelch-like ECH-associated protein 1)
- Nsdhl (NAD(P) dependent steroid dehydrogenase-like)
- Mta2 (metastasis-associated gene family, member 2)
- Cers3 (ceramide synthase 3)
- Tbk1 (TANK-binding kinase 1)
- Spink5 (serine peptidase inhibitor, Kazal type 5)
- Ppp1r13l (protein phosphatase 1, regulatory subunit 13 like)
- Zdhhc13 (zinc finger, DHHC domain containing 13)
- Gba1 (glucosylceramidase beta 1)
- Ly6a (lymphocyte antigen 6 family member A)
- Tgm1 (transglutaminase 1, K polypeptide)
- Ikbkg (inhibitor of kappaB kinase gamma)
- Gsdma3 (gasdermin A3)
- Dsg4 (desmoglein 4)
- St14 (suppression of tumorigenicity 14 (colon carcinoma))
- Relb (Relb proto-oncogene, NFKB subunit)
- Scg5 (secretogranin V)
- Grhl1 (grainyhead like transcription factor 1)
- Dsc1 (desmocollin 1)
- Lmna (lamin A)
- Pou3f2 (POU domain, class 3, transcription factor 2)
- Lrig1 (leucine-rich repeats and immunoglobulin-like domains 1)
- Nfkbiz (nuclear factor of kappa light polypeptide gene enhancer in B cells inhibitor, zeta)
- Krt9 (keratin 9)
- Atp2a2 (ATPase, Ca++ transporting, cardiac muscle, slow twitch 2)
- Sharpin (SHANK-associated RH domain interacting protein)
- Itpa (inosine triphosphatase (nucleoside triphosphate pyrophosphatase))
- Snap29 (synaptosomal-associated protein 29)
- Hells (helicase, lymphoid specific)
- Nfkbia (nuclear factor of kappa light polypeptide gene enhancer in B cells inhibitor, alpha)
- Acer1 (alkaline ceramidase 1)
- B4galt1 (UDP-Gal:betaGlcNAc beta 1,4- galactosyltransferase, polypeptide 1)
- Ercc2 (excision repair cross-complementing rodent repair deficiency, complementation group 2)
- Krt2 (keratin 2)
- Abca12 (ATP-binding cassette, sub-family A member 12)
- Cyp7a1 (cytochrome P450, family 7, subfamily a, polypeptide 1)
- Itgb2 (integrin beta 2)
- Cst6 (cystatin E/M)
- Cbs (cystathionine beta-synthase)
- Krt10 (keratin 10)
- Scd1 (stearoyl-Coenzyme A desaturase 1)
- Lbr (lamin B receptor)
- Neu1 (neuraminidase 1)
- Krt16 (keratin 16)
- Gjb6 (gap junction protein, beta 6)
- Flg (filaggrin)
- Pthlh (parathyroid hormone-like peptide)
- Slc27a4 (solute carrier family 27 (fatty acid transporter), member 4)
- Ebp (EBP cholestenol delta-isomerase)

Gene list: MP:0001242 hyperkeratosis
